Organism: Homo sapiens
Source: Enrichr library DisGeNET
Set type: genes associated with a disease
Resource: https://www.disgenet.org

Genes (32):
ACD, AIMP1, AKT1, BMPR2, CCL17, CCL19, CCL27, CCR10, CD1D, CETP, CXCL10, CXCL11, EPO, FN1, FOXF1, HAMP, IL16, IL18, IL1A, IL1B, IL1RN, IL4, IL6, IL9, LEP,
PRF1, QRSL1, TFRC, TNF, TNFRSF1A, TNFRSF1B, TRPV1

Gene set: Anemia of chronic disease
